microRNA set: zona pellucida receptor complex (GO:0002199)
Species: Mus musculus
Database: miEAA, GO Annotations indirect mature

microRNAs (13):
mmu-miR-1a-3p, mmu-miR-25-3p, mmu-miR-297a-5p, mmu-miR-32-5p, mmu-miR-362-5p, mmu-miR-363-3p, mmu-miR-367-3p, mmu-miR-669h-3p, mmu-miR-669k-3p, mmu-miR-743a-3p, mmu-miR-743b-3p, mmu-miR-92a-3p, mmu-miR-92b-3p
